microRNA set: GO0043583 ear development
Species: Mus musculus
Database: miEAA, miRWalk GO mature

microRNAs (26):
- mmu-miR-195a-5p
- mmu-miR-497a-5p
- mmu-miR-34c-5p
- mmu-miR-30e-5p
- mmu-miR-34a-5p
- mmu-miR-141-3p
- mmu-miR-16-5p
- mmu-miR-200a-3p
- mmu-miR-15a-5p
- mmu-miR-362-5p
- mmu-miR-29b-3p
- mmu-miR-340-5p
- mmu-let-7b-5p
- mmu-miR-210-3p
- mmu-miR-541-5p
- mmu-miR-181a-1-3p
- mmu-miR-17-5p
- mmu-miR-181a-5p
- mmu-miR-10a-5p
- mmu-miR-24-3p
- mmu-miR-221-3p
- mmu-miR-503-5p
- mmu-miR-21a-5p
- mmu-miR-223-3p
- mmu-miR-449a-5p
- mmu-miR-106b-5p
